GO0060253 negative regulation of glial cell proliferation
Mus musculus, miEAA, miRWalk GO mature

microRNAs (9):
mmu-miR-146a-5p mmu-miR-136-5p mmu-miR-340-5p mmu-miR-9-5p mmu-miR-23b-3p mmu-miR-541-5p mmu-miR-34a-5p mmu-miR-7b-5p mmu-miR-181a-5p
